GO term: methyltransferase complex
Species: Rattus norvegicus
Database: Gene Ontology annotations
Description: A protein complex that possesses methyltransferase activity.
Identifier: GO:0034708
Parent terms: is a transferase complex; part of intracellular anatomical structure
Child terms with annotated genes: methylosome (16); histone methyltransferase complex (75); eRF1 methyltransferase complex (1); RNA N6-methyladenosine methyltransferase complex (11); tRNA methyltransferase complex (14); mRNA cap methyltransferase RNMT:RAMAC complex (2)
Aspect: cellular component
Evidence codes: IEA electronic annotation; IMP mutant phenotype; ISO sequence orthology

Genes annotated directly (1):
- Gnmt (glycine N-methyltransferase): part of, IMP PMID:10756111

Genes annotated directly: part of, IEA; ISO (4):
Mettl15, Riok1, Thumpd2, Rbfa

Genes annotated directly: part of, ISO (4):
Trmt11, Trmt112, Rnmt, Ramac

Further genes annotated to more specific terms (109):
Aebp2, Alkbh8, Ash2l, Bacc1, Bod1, Bod1l1, Bud23, Cbll1, Cbx5, Chd8, Clns1a, Coprs, Cxxc1, Dnmt3l, Dpy30, Dydc1, Dydc2, E2f6, Eed, Epop, Erh, Ezh1, Ezh2, Hcfc1, Hcfc2,
Hdac2, Hdac9, Hemk2, Hsd17b10, Ino80c, Jarid2, Kansl1, Kat8, Kdm1a, Kdm6a, Kdm6b, Kmt2a, Kmt2b, Kmt2c, Kmt2d, Las1l, Max, Mcrs1, Men1, Mettl1, Mettl14, Mettl3, Mettl4, Mettl5, Mettl6,
Mga, Mtf2, Ncoa6, Pagr1, Paxip1, Pelp1, Phf1, Phf19, Phf20, Prdm4, Prmt1, Prmt5, Prpf31, Rbbp4, Rbbp4l1, Rbbp5, Rbbp7, Rbm15, Rbm15b, Rcor1, Rnasek, Rnf2, Ruvbl1, Ruvbl2, Sars1,
Senp3, Setd1a, Setd1b, Sirt1, Snrpb, Snrpd1, Snrpd2, Snrpd3, Snrpe, Snrpepl2, Snrpf, Snrpg, Snrpgl1, Suz12, Taf1, Taf4, Taf6, Taf7, Taf9, Tex10, Thumpd3, Trim37, Trmt10c, Trmt6, Trmt61a,
Ttn, Virma, Wdr4, Wdr5, Wdr77, Wdr82, Wtap, Zc3h13, Zfp335
